PMC1971124__F4
Homo sapiens, Harmonizome dataset PFOCR Pathway Figure Associations 2024

BDCA2/FcERIG Complex Signals through a Novel BCR-Like Pathway in Human Plasmacytoid Dendritic Cells. (Pathway Figure Optical Character Recognition, )

Study: PMC1971124
Link: https://pfocr.wikipathways.org/figures/PMC1971124__F4.html
Set type: pathway
Association: protein-pathway associations extracted from figures in published literature
Measurement: association by literature curation

Genes (11):
BCR, BLK, BLNK, CARD9, FYN, LAT, LCK, LYN, PDC, SYK, ZAP70
